Organism: Homo sapiens
Source: Harmonizome dataset DISEASES Text-mining Gene-Disease Association Evidence Scores
Set type: disease
Association: gene-disease associations from automated text-mining of biomedical literature
Measurement: association by text-mining

Genes (328):
VIL1, CD4, TAT, WARS1, RBPJ, IL6, KCP, F8, FGF2, CD34, IFNA1, HBA1, HBA2, FAM120C, SLC7A11, GYPC, IRF7, IRF1, MED12, IRF3, EFNA2, TP53, CASP8, CCR8, SUMO3,
PABPC1, CHMP2A, IL2, SUMO2, ZNF426, MTOR, DNAJC28, BRD2, CARTPT, VEGFA, KDR, NXF1, CTCF, FADD, IRF2, NOTCH1, TNF, FLT4, IFNA2, SRC, LY6G6C, PROX1, CDK6, OSM, HLA-B,
ICAM1, MAPRE2, CCR5, H2AC20, IRF4, H2AC18, H2AC19, IL6R, HLA-A, FYTTD1, BRD4, AKT1, TRPV1, RAD21, KRT77, JUN, FGF1, CD19, FGF4, TOMM22, DUSP8, STAT3, BST2, EPHA2, IL1B,
CXCL8, CABIN1, RPL34, CBL, ZNF222, STAT1, FGF5, KLHL24, IL4, ANXA4, DIAPH2, PKMYT1, MCM3, PDPN, LYVE1, XBP1, CSF2, VEGFC, PFDN4, DHFR, NFAM1, CCL3, ERVW-1, TRIM28, CENPF,
CUL5, ATG3, IL4R, CCR3, BZW1, PXN, XRN1, IFNA21, EPHA1, RAC3, CXCR2, FN1, RAC1, IFNB1, CXCL10, RAB34, STAB1, DUT, CDH5, IFNA17, RNASE2, DEK, B2M, BUB1, CD68,
PRKN, EEA1, JAK1, VCAM1, LYN, ACTG1, PLAU, MDM2, CIITA, CD86, CDCA2, CCNO, GBP1, RELA, ST7L, TIPIN, ELOB, HNRNPUL1, ANG, HGF, KRT15, CARD17P, TLE2, TANC2, EPHA5,
CREBBP, MARCHF8, VWF, SECTM1, CCL2, EMCN, BCL6, MMP2, DUSP5, PDLIM7, UNG, DROSHA, RECQL, SETD1A, SELE, CREB1, TIE1, EPS15, MYC, PLCG2, PPAN, ERAS, CD209, CD200, SLURP1,
GNGT1, DAXX, RPA1, CD200R1, SMC3, RNASEL, IFI16, HIF1A, MED23, CD40, LGALS4, SEBOX, ITSN2, EPHA3, CDK2, TYMS, GSTA3, IL6ST, BCLAF1, GSTA2, KLRF1, PDGFB, GSTA4, BAX, MED25,
MED15, GSTA1, RNF31, EPHA7, CASP3, TRAF3, IL13, KDM3A, HDAC9, VARS1, HLA-DMB, BCL2L1, CXCL3, HLA-E, CLEC2B, LARS1, SLC35G5, LTO1, NUMA1, SH2D1A, MIR187, EFNA4, BSX, SYK, SMAD5,
SUV39H1, PPFIA1, HLA-DRB1, CD80, B3GAT1, ETS1, ANXA2, CISH, CD79A, H3-7, IPO7, BCL2, RUBCN, SPHK2, RAC2, KAT7, IKBKB, ALPG, ALPP, PYGO2, H3-3A, ALPL, H3-3B, MT3, RNASEH2A,
FOS, AXIN1, ANGPT4, EIF4G1, ZHX2, CCND1, NFKBIA, VKORC1, YY1, MAPK3, MICB, PCNA, MECP2, BIRC5, FLT1, CRADD, BACH1, KLRK1, MAN1A1, PSMB9, PTGS2, RNF4, LPCAT2, NOP53, PML,
HOXB6, PTK2B, CAMLG, TICAM2, PCBP1, SRP72, SEPTIN7, SDC2, HCK, KIR3DL1, IFNLR1, CSF3, HEY1, FGFR2, SUCLG2, CNGB1, RRM1, CDK7, IFIT2, IFNAR1, EPHB2, AKR1D1, EPHB4, EIF4E, SCARB2,
CXCR1, RIGI, NELFCD, TGFB1, STAT2, CXCL1, CDK4, MAP4K4, THBS1, FGF6, CD36, ANGPTL4, CIB1, BRD3, HES6, CD38, NRN1, NSMF, PGF, HSP90AA1, LAMP1, MIR98, NCR1, SELL, TLR3,
MMP9, RFC5, XCL1

Gene list: kaposi's sarcoma
A connective tissue cancer that derives_from lymphatic endothelium, and derives_from spindle cells, results_in_formation_of vascular channels that fill with blood cells, has_material_basis_in Human herpesvirus 8 (HHV8). (Human Disease Ontology, DOID_8632)
